TG(18:0/22:1(13Z)/22:2(13Z,16Z))
Homo sapiens, Harmonizome dataset HMDB Metabolites of Enzymes

Link: http://www.hmdb.ca/metabolites/HMDB45036
Set type: metabolite
Association: protein-metabolite associations by manual literature curation
Measurement: association by literature curation

Genes (34):
APOA1, APOA4, APOA5, APOB, APOC3, APOE, CD36, CEL, CES1, CETP, CPT1A, CPT1B, CPT2, DGAT1, DGAT2, LIPA, LIPC, LIPE, LIPF, LIPG, LPL, MGLL, MOGAT1, MOGAT2, MOGAT3,
MTTP, P4HB, PLB1, PNLIP, PNLIPRP1, PNLIPRP2, PNPLA3, PNPLA4, SLC27A1
